# abnormal vena cava morphology

Organism: Mus musculus
Source: Mouse Genome Informatics, Mammalian Phenotype annotations of single-gene genotypes

any structural anomaly of either of the two largest veins in the body

Genes whose perturbation gives this phenotype (9):
- Thim (thymoma insertional mutation): Thim<Tg(Myh6-TGFB1)1Ljf>/Thim<+> PMID:10644977
- Dnaaf11 (dynein axonemal assembly factor 11): Dnaaf11<tm1.2Hmd>/Dnaaf11<tm1.2Hmd> PMID:27353389
- Gdf1 (growth differentiation factor 1): Gdf1<tm1Sjl>/Gdf1<tm1Sjl> PMID:10700179
- Pitx2 (paired-like homeodomain transcription factor 2): Pitx2<tm2Sac>/Pitx2<tm2Sac> PMID:10498698; Pitx2<tm1Hmd>/Pitx2<tm1Hmd> PMID:16835440
- Med1 (mediator complex subunit 1): Med1<tm1Rgr>/Med1<tm1Rgr> PMID:10882104
- Dh (dominant hemimelia): Dh/Dh PMID:6067803; Dh/Dh<+> PMID:6067803
- Slc20a2 (solute carrier family 20, member 2): Slc20a2<tm1a(EUCOMM)Wtsi>/Slc20a2<tm1a(EUCOMM)Wtsi>
- Invs (inversin): Invs<inv>/Invs<inv> PMID:9664638
- Pax3 (paired box 3): Pax3<tm1(FOXO1A)Gcg>/Pax3<+> PMID:12242297

Further genes annotated to more specific terms (80):
- Cfc1 (cryptic, EGF-CFC family member 1)
- Rpgrip1l (Rpgrip1-like)
- b2b2025Clo
- Hmgxb3 (HMG box domain containing 3)
- Trappc9 (trafficking protein particle complex 9)
- Actn4 (actinin alpha 4)
- Cfap45 (cilia and flagella associated protein 45)
- Dema1 (DPM1 ER membrane anchor 1)
- Zic3 (zinc finger protein of the cerebellum 3)
- Ehbp1l1 (EH domain binding protein 1-like 1)
- Cfap53 (cilia and flagella associated protein 53)
- Psme4 (proteasome (prosome, macropain) activator subunit 4)
- Tulp4 (TUB like protein 4)
- Pthlh (parathyroid hormone-like peptide)
- Pierce1 (piercer of microtubule wall 1)
- Cyp2c23 (cytochrome P450, family 2, subfamily c, polypeptide 23)
- Ift27 (intraflagellar transport 27)
- Lefty1 (left right determination factor 1)
- Dnah5 (dynein, axonemal, heavy chain 5)
- Tent5c (terminal nucleotidyltransferase 5C)
- Ift74 (intraflagellar transport 74)
- b2b2101Clo
- Chtop (chromatin target of PRMT1)
- Fuz (fuzzy planar cell polarity protein)
- Zic2 (zinc finger protein of the cerebellum 2)
- Gas2l2 (growth arrest-specific 2 like 2)
- Pdgfra (platelet derived growth factor receptor, alpha polypeptide)
- Zmynd11 (zinc finger, MYND domain containing 11)
- Prmt7 (protein arginine N-methyltransferase 7)
- Plxnd1 (plexin D1)
- Cmip (c-Maf inducing protein)
- b2b2821Clo
- b2b1801Clo
- Smg9 (SMG9 nonsense mediated mRNA decay factor)
- Cited2 (Cbp/p300-interacting transactivator, with Glu/Asp-rich carboxy-terminal domain, 2)
- Adamts3 (ADAM metallopeptidase with thrombospondin type 1 motif 3)
- Pikfyve (phosphoinositide kinase, FYVE type zinc finger containing)
- Col4a2 (collagen, type IV, alpha 2)
- Foxh1 (forkhead box H1)
- b2b2696Clo
- Morc2a (microrchidia 2A)
- Dnah11 (dynein, axonemal, heavy chain 11)
- b2b386.1Clo
- Cplane2 (ciliogenesis and planar polarity effector 2)
- Ccdc39 (coiled-coil domain containing 39)
- Brd2 (bromodomain containing 2)
- Odad2 (outer dynein arm docking complex subunit 2)
- Dync2h1 (dynein cytoplasmic 2 heavy chain 1)
- Dnaaf3 (dynein, axonemal assembly factor 3)
- b2b2350Clo
- Cep290 (centrosomal protein 290)
- Setd5 (SET domain containing 5)
- Trim45 (tripartite motif-containing 45)
- Flvcr2 (feline leukemia virus subgroup C cellular receptor 2)
- H13 (histocompatibility 13)
- Dnai1 (dynein axonemal intermediate chain 1)
- Camsap3 (calmodulin regulated spectrin-associated protein family, member 3)
- Prkab1 (protein kinase, AMP-activated, beta 1 non-catalytic subunit)
- Tcf7l2 (transcription factor 7 like 2, T cell specific, HMG box)
- 1700067K01Rik (RIKEN cDNA 1700067K01 gene)
- Mybphl (myosin binding protein H-like)
- Anks6 (ankyrin repeat and sterile alpha motif domain containing 6)
- Dnaaf4 (dynein axonemal assembly factor 4)
- Drc1 (dynein regulatory complex subunit 1)
- Tbc1d32 (TBC1 domain family, member 32)
- Sh3pxd2a (SH3 and PX domains 2A)
- Celf4 (CUGBP, Elav-like family member 4)
- Xpnpep1 (X-prolyl aminopeptidase (aminopeptidase P) 1, soluble)
- Tbx3 (T-box 3)
- Auts2 (autism susceptibility candidate 2)
- b2b2696.1Clo
- B9d2 (B9 protein domain 2)
- b2b1929Clo
- b2b2059Clo
- Lefty2 (left-right determination factor 2)
- Cog6 (component of oligomeric golgi complex 6)
- Psph (phosphoserine phosphatase)
- Ap1b1 (adaptor protein complex AP-1, beta 1 subunit)
- Adcy9 (adenylate cyclase 9)
- Daw1 (dynein assembly factor with WDR repeat domains 1)

Identifier: MP:0006062
Synonyms: abnormal caval vein morphology
Parent terms: is a abnormal vein morphology
Child terms with annotated genes: abnormal inferior vena cava morphology (78); abnormal superior vena cava morphology (6)
